Organism: Homo sapiens
Source: Enrichr library ENCODE and ChEA Consensus TFs from ChIP-X
Set type: target genes near binding peaks of a transcription factor in ChIP experiments

Genes (81):
ACTL8, ADAT2, ADNP, AEBP2, AGBL5, ALG10B, APOBEC3B, AQR, ATAD2, ATR, C17orf75, CCDC59, CCDC71L, CCNC, CHP1, CNTD1, COA3, COMMD2, COX16, DNAJC2, DSTYK, EFCAB7, EPCIP-AS1, EXD1, FZD1,
GFM1, HES6, HLTF, HMOX2, HTR5A, IFTAP, ITGB3BP, KDM3A, KDM3B, KRR1, LACTB2, LAMP1, MAN2A1, MAP1LC3C, MED23, METTL25, MIR7-3, MIR7-3HG, MNAT1, MRPL16, MRPS30, MSMO1, MYO1H, NMRAL1, NOP10,
NOS3, NPAS4, NUF2, PAXBP1, PEX3, RBM45, RFC1, RGS5, RHBDD1, RPA2, SCN5A, SFT2D2, SLC44A1, SLC9A1, STX16, STX16-NPEPL1, TASOR, TBC1D13, TBC1D19, TERC, THEM4, THSD1P1, TRIP4, UTP11, VTA1,
WDR36, WDR74, XKR9, ZFR, ZNF280D, ZNF562

Gene list: CBX3_ENCODE
